# positive regulation of immunoglobulin production

Organism: Rattus norvegicus
Source: Gene Ontology annotations
Aspect: biological process
Evidence codes: IBA biological aspect of ancestor; IDA direct assay; IEA electronic annotation; IMP mutant phenotype; ISO sequence orthology; ISS sequence or structural similarity

Any process that activates or increases the frequency, rate, or extent of immunoglobulin production.

Genes annotated directly (11):
- Il2 (interleukin 2): acts upstream of, ISO | acts upstream of or within, ISO
- Phb1 (prohibitin 1): involved in, ISS; IEA; ISO
- Il10 (interleukin 10): acts upstream of, ISO
- Btk (Bruton tyrosine kinase): involved in, IMP PMID:28352114
- Mzb1 (marginal zone B and B1 cell-specific protein): involved in, ISS; IBA; IEA; ISO
- Tnfsf4 (TNF superfamily member 4): acts upstream of, ISO
- Tnfrsf4 (TNF receptor superfamily member 4): acts upstream of, ISO
- Il13 (interleukin 13): acts upstream of or within, ISO | involved in, IDA PMID:11573960; IBA
- Il13ra1 (interleukin 13 receptor subunit alpha 1): involved in, IDA PMID:11573960
- Sash3 (SAM and SH3 domain containing 3): acts upstream of or within, ISO | involved in, IBA
- Tnf (tumor necrosis factor): involved in, IMP PMID:23333565

Genes annotated directly: involved in, ISS; ISO (5):
Dnajb9, Il21, Il6, Phb2, Xbp1

Genes annotated directly: involved in, ISO (6):
- Cd86 (CD86 molecule)
- Clcf1 (cardiotrophin-like cytokine factor 1)
- Il33 (interleukin 33)
- Rbp4 (retinol binding protein 4)
- RT1-A2 (RT1 class Ia, locus A2)
- Stx4 (syntaxin 4)

Genes annotated directly: acts upstream of or within, ISO (5):
- Il4 (interleukin 4)
- Hpx (hemopexin)
- Cd37 (CD37 molecule)
- Foxp1 (forkhead box P1)
- Il4r (interleukin 4 receptor)

Genes annotated directly: involved in, IEA; ISO (6):
Il5 Ephb2 Tlr9 Ptprc Galnt2 Gpi

Shown not to apply (1):
- Vamp3 (vesicle-associated membrane protein 3): involved in, ISO

Further genes annotated to more specific terms (28):
- Cd28 (Cd28 molecule)
- Mad2l2 (mitotic arrest deficient 2 like 2)
- Shld3 (shieldin complex subunit 3)
- Pagr1 (Paxip1-associated glutamate-rich protein 1)
- Tnfsf13 (TNF superfamily member 13)
- Exosc6 (exosome component 6)
- Shld1 (shieldin complex subunit 1)
- Nsd2 (nuclear receptor binding SET domain protein 2)
- Rif1 (replication timing regulatory factor 1)
- Tp53bp1 (tumor protein p53 binding protein 1)
- Xcl1 (X-C motif chemokine ligand 1)
- Shld2 (shieldin complex subunit 2)
- Tbx21 (T-box transcription factor 21)
- Hmces (5-hydroxymethylcytosine binding, ES cell specific)
- Paxip1 (PAX interacting protein 1)
- Ifng (interferon gamma)
- Atad5 (ATPase family, AAA domain containing 5)
- Kmt5c (lysine methyltransferase 5C)
- Mlh1 (mutL homolog 1)
- Cd40 (CD40 molecule)
- Kmt5b (lysine methyltransferase 5B)
- C10h17orf99 (similar to human chromosome 17 open reading frame 99)
- Pms2 (PMS1 homolog 2, mismatch repair system component)
- Msh2 (mutS homolog 2)
- Tgfb1 (transforming growth factor, beta 1)
- Exosc3 (exosome component 3)
- Stat6 (signal transducer and activator of transcription 6)
- Tfrc (transferrin receptor)

Identifier: GO:0002639
Synonyms: up regulation of immunoglobulin production; up-regulation of immunoglobulin production; upregulation of immunoglobulin production
Parent terms: is a regulation of immunoglobulin production; is a positive regulation of production of molecular mediator of immune response
Regulates: positively regulates immunoglobulin production
Child terms with annotated genes: positive regulation of isotype switching (31); positive regulation of immunoglobulin production in mucosal tissue (2)
